# sulfate transmembrane transport

Organism: Saccharomyces cerevisiae S288C
Source: Gene Ontology annotations
Aspect: biological process
Evidence codes: IBA biological aspect of ancestor; IDA direct assay; IEA electronic annotation; IGI genetic interaction; IMP mutant phenotype

The directed movement of sulfate across a membrane.

Genes annotated directly (6):
- SOA1 (Soa1p): involved in, IGI with SUL1, SUL2 PMID:28165463
- SUL2 (sulfate permease): involved in, IMP PMID:9055073; IEA; IBA
- DIC1 (Dic1p): involved in, IBA
- YPR003C (uncharacterized protein): involved in, IEA
- SUL1 (sulfate permease): involved in, IMP PMID:7616962; IEA; IBA
- OAC1 (Oac1p): involved in, IDA PMID:10428783

Identifier: GO:1902358
Synonyms: sulphate transport
Parent terms: is a inorganic anion transport; is a transmembrane transport; is a sulfur compound transport
